Compound: PD211489
Species: Homo sapiens
Database: Probes & Drugs

Targets (4):
- KDM4E (lysine demethylase 4E): biochemical pActivity 4.5
- HSD17B10 (hydroxysteroid 17-beta dehydrogenase 10): biochemical pActivity 4.5
- HPGD (15-hydroxyprostaglandin dehydrogenase): biochemical pActivity 4.5
- ALDH1A1 (aldehyde dehydrogenase 1 family member A1): biochemical pActivity 4.5
